Transcription factor: E2F4 (E2F transcription factor 4)
Species: Homo sapiens
Database: ChEA3 tissue library, lung
Content: genes co-expressed with the factor in samples of this tissue

Co-expressed genes (300):
CDRT15, NUP210P3, RP11-551L14.8, AC090774.2, IFITM4P, CTC-250P20.2, RP11-508N22.9, CTD-2285G11.1, ADAM21, FAM25BP, AL450992.6, AC131097.4, XX-FW81066F1.2, RP11-84A14.6, PFN1P4, BCRP1, RP13-210D15.4, CYP4A26P, CCL27, DEFB109B, RP11-131M6.1, RP11-402G3.5, FXYD6-FXYD2, CLDN34, RP11-672F9.1,
MRPL35P3, TRIM26BP, RP11-741G21.1, GPR79P, BP-2171C21.2, RP11-481L19.3, FAM25A, GRIFIN, AC007272.3, TSSK2, OR6U2P, RP3-511B24.5, RP11-481L19.2, AC010642.2, CTC-312O10.2, HCG22, GPAA1P1, LGALS9DP, PFN1P6, RP13-228J13.10, OR5BK1P, RP11-346J10.2, RP11-474N8.9, AC055876.1, DPPA2P3,
RP11-403I13.4, AC073464.7, RP11-1281K21.2, AC009120.3, FAM151A, RP11-250H24.2, OR2A42, OR10AB1P, RP1-172H20.4, REG3G, RP11-690I21.3, OR8T1P, RP11-613H2.1, OR6E1P, NIPA2P1, MED28P8, SAPCD1, RP11-727A23.8, RP11-848G14.2, ENPP7P7, RP5-937E21.8, RP11-586K12.13, SPINK7, AC005779.2, RP11-15B24.3,
KRT18P60, PTP4A1P6, AC213203.1, OR52H2P, BMS1P21, AGAP13P, GOLGA8M, RP11-192N10.2, RP11-477J21.2, FAM74A3, PDZK1P1, OR5E1P, AC243587.1, HMGN2P5, BMS1P7, RPL23AP34, AC018804.6, CCDC196, RP11-403I13.9, RP13-210D15.9, FAM238A, RP11-505K9.4, OR7E101P, CDRT15P1, BMS1P3,
SIGLEC22P, ENPP7P5, COX7BP2, RP11-403P17.5, RP11-644F5.15, ETDB, RP11-402G3.3, RP11-23J9.7, AC004381.8, OR2A1, RP11-27I1.4, RP11-303G3.6, OR5BT1P, RHOXF1P1, RPSAP41, OOSP1, GS1-124K5.8, RP11-141C7.2, PCBP2P1, ALX3, OR5BA1P, RP11-100G15.12, RP11-343C2.9, OR52V1P, AC073135.8,
CICP6, PLGLA, PCBP2, AC027682.1, CSPG4P5, PGBD4P3, RP11-343C2.7, RP13-644M16.4, AC007283.4, PPIEL, SPATA20P1, RP11-123K3.4, RP11-166N6.3, RP11-368M16.7, RP11-382B18.5, RP11-752G15.4, PPP1R2P4, PGAM2, ACSM5P1, KRT8P47, C14orf180, RP11-113C12.4, RP11-576N17.3, RP11-392E22.5, RP5-1173I20.1,
RP11-231C14.6, RP11-605P22.1, RP11-645C24.4, ULK4P2, OR56B4, WASHC2FP, AC093063.2, PFN1P8, ENPP7P4, AQP2, RP11-369J21.13, TDH, TUBA3E, RP11-274B21.13, CTD-2649C14.1, RP11-686G8.1, RNF186, RP11-157L3.6, RP11-506K19.1, YTHDF3, LY6L, UGT2B10, RP11-182J1.14, RP11-322N21.2, VPS11,
PFN1P3, RP11-702H23.2, RP11-266K4.1, RP11-213G2.1, CSNK2A3, DPPA2P4, FAM86FP, VENTXP6, IGHE, RP11-106M3.2, FAM91A1, ANKRD62P1, PPP1R9B, PLGLB2, KRTAP5-2, RP11-23J9.6, AC114737.3, DPYS, CYP2G1P, TUBA3D, PTMAP4, CTD-2313N18.7, AL365273.1, FOXS1, HMGN2P28,
TSSK1B, AC023908.1, PDE4DIPP4, ZBTB45P1, RNF2P1, RP11-986G18.3, LINC02881, RP11-1280N14.3, MBL3P, LAP3, RPS21P4, TNNI3K, RPL23AP51, CEACAM20, RSU1P3, SMIM10L2B, RP4-665N4.4, DEFB109A, DFFBP1, RP11-346M5.1, RP11-1305N21.3, CYP4F25P, C5orf67, GKN3P, HCG27,
BMS1P4, ZNF512, SULT1A3, CLCP1, RP11-795F19.5, SNX18P26, RNF175, POLDIP2, CDK3, RP11-74M13.5, AC007389.1, TMED6, BEND3P3, RNASE2, MRPS6P2, MYH7, OR56A7P, LA16C-306E5.2, RP11-440I14.4, SMURF2P1, MEI4, STRIP1, HMGN2P38, ULK4P3, AC018735.1,
RBBP4P2, AP005242.1, RP11-404P21.9, ACKR5, AC005041.11, OR2A4, TMED11P, TRGV1, RP11-340E6.1, RP11-192I24.1, RP11-145E5.5, RP11-184J23.2, DEFB109D, AC092835.2, MYOT, INS-IGF2, RP11-322E11.6, GPR146, AC010547.9, RPL23AP11, HMGN2P35, KIAA0040, IMPA1P1, RP11-50E11.2, UGT2B17,
HSD3BP5, ZNF705A, RP4-614O4.11, RP11-342A23.1, CH17-385C13.2, UBE2Q2P11, CSPG4P13, REP15, SVIL2P, GCSHP3, PSPC1P1, CTD-2547E10.6, AGAP10P, IRF5P1, BTNL10P, NUTF2P3, RNASE7, ULK4P1, CASP1P2, ENDOU, AC096579.13, AC005822.1, AC007875.2, MGAT2, RPL23AP32
